Organism: Drosophila melanogaster
Source: FlyEnrichr library GO Molecular Function 2018
Set type: genes annotated to a Gene Ontology molecular function

Genes (11):
- GluRIA (Glutamate receptor IA)
- Ir75c (Ionotropic receptor 75c)
- Ir75a (Ionotropic receptor 75a)
- Ir75d (Ionotropic receptor 75d)
- Ir31a (Ionotropic receptor 31a)
- Ir84a (Ionotropic receptor 84a)
- GluRIB (Glutamate receptor IB)
- Ir8a (Ionotropic receptor 8a)
- Ir64a (Ionotropic receptor 64a)
- Ir25a (Ionotropic receptor 25a)
- Ir76b (Ionotropic receptor 76b)

Set: AMPA glutamate receptor activity (GO:0004971)
